Disease: autism, susceptibility to, 17
Species: Homo sapiens
Database: GenCC gene-disease validity submissions
Identifier: MONDO:0013265

Genes (1):
- SHANK2 (SH3 and multiple ankyrin repeat domains 2): strong (autosomal dominant, Labcorp Genetics (formerly Invitae)) PMID:20473310 PMID:20531469; strong (autosomal dominant, PanelApp Australia) PMID:20473310 PMID:30072871; strong (autosomal dominant, G2P) PMID:20473310
